GO term: regulation of forebrain neuron differentiation
Species: Rattus norvegicus
Database: Gene Ontology annotations
Description: Any process that modulates the frequency, rate or extent of forebrain neuron differentiation.
Identifier: GO:2000977
Parent terms: is a regulation of neuron differentiation
Regulates: regulates forebrain neuron differentiation
Child terms with annotated genes: negative regulation of forebrain neuron differentiation (3); positive regulation of forebrain neuron differentiation (1)
Aspect: biological process
Evidence codes: ISO sequence orthology

Genes annotated directly (1):
- Gata2 (GATA binding protein 2): acts upstream of or within, ISO

Further genes annotated to more specific terms (4):
Prox1 Hes1 Hes5 B2m
